Organism: Homo sapiens
Source: Harmonizome dataset GeneSigDB Published Gene Signatures
Set type: PubMedID
Association: gene-PubMedID associations by PubMedID of publication reporting gene signature
Measurement: association by data aggregation

Genes (60):
ABHD3, AGR3, AHSG, ALX3, ANPEP, ARFGEF3, BCL3, BHMT, CDO1, CRYGC, CXCL14, DCUN1D5, DNASE2B, DOC2A, DRC5, DUSP19, EBNA1BP2, ESPNL, F5, GPD1L, GPRASP1, HDAC9, IL31RA, MAGEA4, MAGEA8,
MCCC1, MED20, MUC13, MXRA5, MYRF, NCALD, NGB, NSMF, OS9, PEBP4, PHYHIPL, POU4F1, PSTPIP1, RHCG, RNASEL, RNF34, SECTM1, SELENOW, SEMA4G, SGF29, SLAMF8, SLC10A7, SLC26A3, SMYD5, SVOPL,
TFF3, TM4SF5, TRAPPC6B, TREML3P, TRO, TSEN34, VIL1, WDR72, XKR4, ZNF7

Set: 19356222-SuppTable5
Study: PMID:19356222
Link: http://genesigdb.org/genesigdb/signaturedetail.jsp?signatureId=19356222-SuppTable5
